# PMC8481886-Table 1.xlsx-A subsets-iMSC Fetal MSC UC MSC Bone Marrow MSC MSC

Organism: Homo sapiens
Source: Enrichr library Rummagene transcription factors
Set type: gene sets mined from supplementary tables of open-access papers
Resource: https://rummagene.com/

Genes (674):
POLR2E, LCOR, RAB38, LYSMD1, MED16, DHX8, KRTAP10-8, BEND3, CAMK1D, DDX19A, HDAC9, MMP11, ADAT3, MLLT3, TMEM143, SNCA, SEMA4G, IMPACT, CARD11, SLC2A8, APBB2, TIRAP, FOS, MAPK11, LIMCH1,
SNN, SLC35G3, CHST2, PER3, ZNF324, ADAMTSL5, BCL11A, RDH5, CALB2, RUNX3, IL27RA, ZNF821, HEXIM2, NPHP4, MEAF6, IQGAP3, TUBB2B, SLC35G4, NTF3, CCDC8, SMO, CDKN2A, UCK1, ZNF205, TRMT10A,
STBD1, CDH6, TRIM65, ZNF771, SUSD2, TAF1D, SERPINA3, HEY1, ZNF414, REC8, TIAM2, CDK5R1, GPR162, TRIM46, MCCC2, NAPEPLD, XKR6, CALHM5, BTN2A2, SAXO6, LYL1, EVA1C, RREB1, HAPLN3, CCHCR1,
GTF2H1, SPC25, ZNF383, JMY, TUBA4A, FDX1, CSTF2T, RNASE10, RNF44, LRRC1, ZNF250, PHKA1, FLYWCH1, HNRNPA1L3, REP15, FAM114A2, KRTAP10-12, BICD1, PRKAR1B, CPM, TMEM186, ATG16L2, CDC14A, PTGER2, EPHA8,
SOCS6, NDUFC2-KCTD14, MYCL, SLC22A1, WDR35, MLYCD, TEX11, PLEKHG2, CFAP410, HGD, POT1, KCNMB3, SSX4B, CNTLN, ST7L, WASHC2C, PEX11A, KRTAP10-11, FSD1, SLC19A1, SSX2, WRAP53, ACTG2, LSAMP, ORC4,
DCLRE1A, CHST1, SLC16A4, NIT1, SHROOM3, KBTBD7, OAS1, PDF, SHROOM2, CD79A, HMOX2, TGS1, ZRSR2P1, NFYB, LPCAT2, NRP2, OVGP1, FBXW8, KRTAP10-2, IL18BP, CASD1, DUSP15, RSPO2, BGLAP, LPAR6,
PDGFD, LMO7, PLPP2, CD83, KLC4, THSD1, HVCN1, BAHD1, ISYNA1, GM2A, SETD4, NUFIP1, EDARADD, PIEZO2, ARL15, PIGL, PPID, NEK2, ZNF24, PTP4A3, FGFR3, CALML4, DIP2A, CRYM, ZXDC,
RCHY1, MED17, LGALSL, MOS, RNF169, MGARP, TEPSIN, CEP162, GMPR, GSDMA, HSPA1L, LAMP3, JUP, MTRF1, PGAP1, CEP72, DNA2, FGF18, CTU1, USP30, RIPK4, ISG20, PRB2, KRR1, PIM3,
KSR2, HS2ST1, MEST, SGMS2, DEPP1, ZNF670, DIS3, PDCD11, POLR1G, SH3BGRL2, POLR1A, RABIF, SCLY, WAPL, LDLRAP1, ZBTB35, FAM107B, FAM193B, ZRSR2, FGF1, ALAS1, H2AZ2, EFR3B, SLC7A7, SLC17A9,
TSTD1, VASH1, LAMTOR3, PNPLA7, SH3RF2, SSX6P, SSX5, GABRB3, CRCP, SOCS3, IL17D, SSX9P, PLEKHF2, KRTAP10-10, CFHR2, ARID2, ZC4H2, RCCD1, TSPYL4, ST3GAL2, PGGHG, ULK3, L3MBTL4, TRMT2B, AVP,
CROCC, CRACR2B, EHD3, LRRC3, ABHD17B, NFE2L3, ZBTB39, SEPSECS, SNX15, JAG1, HMGB3, PRH1, SLC35G5, L3MBTL1, CC2D1A, ADHFE1, KRT80, SPINDOC, UXS1, SLC29A4, ATF6B, GBGT1, MAP2K7, ELAVL1, CMTM8,
MIB1, RNF122, SPEG, NEDD4L, ALMS1, AP4M1, TASOR, EXOC6, SP4, POU6F1, CCDC138, KHDC1, DNALI1, NFRKB, ZNF266, DPYSL4, PIK3CB, SVEP1, TASP1, MANSC1, PRB1, RMP64, ZNF136, HIP1, SPPL3,
MAP3K10, DCP1B, SIPA1L3, SART3, CDIP1, GSTM3, CNIH2, HPS4, DTX3L, AIM2, DIPK2B, SGO1, SLC35G1, ZNF280B, BRCA1, SLC6A6, GRB14, IKZF2, MPND, SH3BGR, FIGNL2, NPB, PURG, WDHD1, SSX3,
TTC12, ZNF182, STK38L, HLA-DMA, PDK2, SORBS2, TRMT6, RIGI, RAVER2, TMEM164, KRTAP10-9, LTA, TSTD2, SSX1, ZNF562, KRTAP10-4, RFK, FOSB, PIN4, ARHGEF19, NID2, ANO8, CALHM6, SMAD6, OPRL1,
SPTBN4, CREBL2, KDM4A, KLK1, CSF1R, DOCK2, MSANTD3-TMEFF1, SMURF1, AGFG1, ADSS1, DPY19L3, CACNB1, MAP3K5, ABCC3, ARHGEF10L, MBD5, HES6, IQSEC2, ATAD2B, NPHP1, SLC45A4, COQ7, SSX8P, ZBTB42, ACER3,
KRTAP10-1, ATXN1L, NDUFAF3, NCAN, BCL2, SMYD5, EML2, JAK2, OR2A1, HDHD3, FUZ, CAVIN2, ZNF512B, CHTF8, ITPKA, VWA1, TMEM59L, FOXO1, NECAB3, FKBPL, DLG1, USH1G, NRK, FBXO45, CDK17,
HDAC8, ELAC1, SYN2, MST1L, WASHC2A, HMGA2, SARM1, MELTF, NOD1, SEMA6B, NFATC1, PNMA8A, DMXL2, KIAA0232, ZIK1, NANP, RGP1, ALG2, ZNF561, ZFP64, BTN2A3P, TCF7L1, SFT2D3, APOL2, ANKMY1,
SMG6, KIZ, TM7SF2, ZNRF3, ORC1, NCAPG2, FBXL17, MPG, ARID3B, FAM167A, INPP4A, KIAA1671, ECHDC1, PDK3, PRKY, SEPTIN4, TGIF2, PRB3, RASD1, E2F2, STXBP4, MICALL2, MMAB, LMBR1L, ABCG1,
TMEM132B, MED14, GSTO2, SLC9A8, KCNK1, CCDC120, SSX7, CDCP1, TXNL4B, ZNF334, IL5RA, SYTL4, EHHADH, TMEFF1, KLHL26, NDUFC2, RAB12, PRH2, BTN2A1, LRRC23, CEP85, PROSER2, LIN7C, RBPMS2, IFT81,
ATG13, ETV3, CCDC126, LCAT, NSD3, AMOT, CHRNE, CHML, ERI2, HDAC11, SASS6, GPR107, LURAP1, ZBTB6, GOLGA7B, DAPK1, HUS1B, PARP16, ZNF880, SLC24A1, COLQ, RNFT2, SLC68A1, RAPGEFL1, DCLK3,
SERTAD4, INTS8, KPTN, SEZ6L2, RABGGTA, UBE2R2, PTK2B, DERPC, ANKS6, LIF, AP1G2, ATP9B, XIAP, ZNF2, KRT18, HELLS, CEP70, KRTAP10-5, ENO3, SERPINI1, ACTR5, HIRA, MYCLP1, SLC23A2, TMEM128,
RNF166, GRK6, SREBF2, HES1, LMNB1, ATP6V1E2, FKBP9, TMEM107, CYP27A1, ELL3, ABLIM1, PRB4, EEF1AKMT2, TOR4A, EFNB2, SPACA9, PTPRU, NFYA, KHDC1L, RHOBTB2, BIRC8, SUSD5, KRTAP10-3, KRTAP10-6, ADI1,
ACTR3B, KBTBD11, TTLL7, HSD17B8, GRIP2, NBEA, HECTD2, TMEM234, USP12, CFHR1, APOL1, KYAT1, PRKX, GCHFR, SPATA2, PJVK, CPLANE2, PICK1, SYNE2, SEC14L2, SMCHD1, BTRC, OR2A42, HNRNPA1, UCN,
ZNF324B, ZNF333, SELENBP1, EPHB2, ADORA2B, TIMM17A, ABHD11, ARHGAP33, DPH6, SALL2, TMEM67, MMS22L, BBS12, CD86, WDR83, DOT1L, SH2D5, BUB1B, SIK1, SPRY1, SIK2, TIMMDC1, UBASH3B, STX17, ZNF124,
GNAI1, ANKRD1, EME1, CTC1, KIF13B, PRRT2, MTG1, SLC45A1, S100A14, ANKRD13D, PLA2G12A, CTSH, MBOAT1, CAND2, HEXIM1, PACSIN3, FGF5, PTX3, ARHGAP44, SLC26A11, SPATC1, NEURL2, ITPR1, DEPDC5, LRRN3,
MST1, ART1, LPAR2, HNRNPUL1, BDKRB2, SYNE3, ZNF185, WDR27, MIPOL1, KLHL17, IFT57, PDE5A, ADRB2, RGS3, PPP1R13B, ALDH8A1, TMC4, LEPR, PCBD2, DNMT3B, KAZALD1, CA13, FLCN, NUF2, CHAF1B,
PRUNE2, ARHGEF9, RCOR2, DAGLA, TRIM45, PLEKHG3, ACP6, BCR, GPATCH8, ITPKC, PTGER4, SSX4, LIMK2, FGF23, NUP98, URB2, DYRK1B, C5, MTHFD2L, SLC35G6, PITX1, SEMA3A, SSX2B, HNRNPA1L2

Study: PMC8481886
